BIOCARTA_IFNA_PATHWAY
Mus musculus, MSigDB 2026.2.Mm, BioCarta pathways

IFN alpha signaling pathway

Members (9):
Ifnar1 Jak1 Tyk2 Ifnb1 Stat2 Irf9 Stat1 Ifna1 Ifnar2
